mature NK T cell, lung
Homo sapiens, Human Reference Atlas ASCT+B tables

Located in: immune system of respiratory tract
Organ: lung

Gene markers (6):
CORO1A, CD53, NCAM1, PTPRC, CD3E, IL7R

Protein markers (3):
- CD3E (CD3 epsilon subunit of T-cell receptor complex)
- NCAM1 (neural cell adhesion molecule 1)
- PTPRC (protein tyrosine phosphatase receptor type C)
